Organism: Rattus norvegicus
Source: Rat Genome Database disease ontology annotations
Evidence codes: ISO sequence orthology

Genes annotated directly (3):
- Terc (telomerase RNA component): ISO from CTD; ISO from ClinVar PMID:28492532
- Tert (telomerase reverse transcriptase): ISO from CTD
- Tinf2 (TERF1 interacting nuclear factor 2): ISO from CTD

Further genes annotated to more specific terms (3):
Acd Inpp4a Tnxb

Disease: Autosomal Dominant Dyskeratosis Congenita
Identifier: DOID:9000981
Parent terms: is a autosomal dominant disease; is a dyskeratosis congenita
Child terms with annotated genes: autosomal dominant dyskeratosis congenita 1 (4); autosomal dominant dyskeratosis congenita 2 (1); autosomal dominant dyskeratosis congenita 3 (2); autosomal dominant dyskeratosis congenita 6 (1); Revesz syndrome (1)
